# dilated cardiomyopathy 1MM

Organism: Xenopus tropicalis
Source: Alliance of Genome Resources disease annotations
Evidence codes: IEA electronic annotation

A dilated cardiomyopathy that has material basis in heterozygous mutation in the MYBPC3 gene on chromosome 11p11.

Associated genes (1):
- mybpc3 (myosin binding protein C3): implicated via orthology, IEA based on MYBPC3 (Hsa)

Identifier: DOID:0081158
Synonyms: CMD1MM; Left Ventricular Noncompaction 10; LVNC10
Parent terms: is a autosomal dominant disease; is a Dilated Cardiomyopathy with Left Ventricular Noncompaction
